bradykinin receptor binding
Sus scrofa, Gene Ontology annotations

Binding to a bradykinin receptor.

Identifier: GO:0031711
Parent terms: is a G protein-coupled receptor binding
Aspect: molecular function
Evidence codes: IEA electronic annotation

Genes annotated directly (2):
- AGTR1 (angiotensin II receptor type 1): enables, IEA
- ACE (angiotensin I converting enzyme): enables, IEA
